# PET complex

Organism: Macaca mulatta
Source: Gene Ontology annotations
Aspect: cellular component
Evidence codes: IBA biological aspect of ancestor; IEA electronic annotation

A protein complex that is composed of at least EXD1, TDRD12 and some PIWI protein. The complex is required for MILI slicing-triggered biogenesis and loading of MIWI2 piRNAs.

Genes annotated directly (2):
- EXD1 (exonuclease 3'-5' domain containing 1): part of, IBA; IEA
- PIWIL2 (piwi like RNA-mediated gene silencing 2): part of, IEA

Identifier: GO:1990923
Parent terms: is a protein-containing complex
